EXOC6B (Homo sapiens): relations recorded in curated interaction databases

EXOC6B interacts with ASAP1 (BioGRID) [PMID 35831314]; C3orf18 (BioGRID) [PMID 33961781]; CA14 (IntAct/BioGRID) [PMID 26186194, 28514442, 33961781]; CAPZA2 (BioGRID) [PMID 35831314]; CDK7 (BioGRID) [PMID 36042349]; CMTR1 (BioGRID) [PMID 35831314]; DTNBP1 (IntAct/BioGRID) [PMID 26186194, 28514442, 33961781]; EFHD1 (BioGRID) [PMID 33961781]; EFNB1 (BioGRID) [PMID 33961781]; EGFR (BioGRID) [PMID 23956138]; EPHA1 (IntAct/BioGRID) [PMID 28514442, 33961781]; EXOC1 (IntAct/BioGRID) [PMID 27173435, 28514442, 33961781]; EXOC2 (IntAct/BioGRID) [PMID 27173435, 33961781]; EXOC3 (IntAct/BioGRID) [PMID 27173435, 28514442, 33961781]; EXOC4 (IntAct/BioGRID) [PMID 27173435, 33961781]; EXOC5 (IntAct/BioGRID) [PMID 26344197, 27173435, 32296183, 33961781]; EXOC6 (IntAct/BioGRID) [PMID 27173435, 33961781]; EXOC7 (IntAct/BioGRID) [PMID 26344197, 27173435, 33961781]; EXOC8 (IntAct/BioGRID) [PMID 26344197, 27173435, 28514442, 33961781]; FAM234A (BioGRID) [PMID 33961781]; FCGRT (BioGRID) [PMID 33961781]; GYPA (BioGRID) [PMID 33961781]; HNRNPL (BioGRID) [PMID 28611215]; IFT20 (BioGRID) [PMID 33961781]; IL1R2 (IntAct/BioGRID) [PMID 28514442, 33961781].
EXOC6B interacts with KXD1 (BioGRID) [PMID 33961781]; LURAP1 (BioGRID) [PMID 33961781]; MTERF1 (IntAct/BioGRID) [PMID 20195357]; NTRK1 (BioGRID) [PMID 25921289]; PLEKHA4 (BioGRID) [PMID 31091453]; PTK2B (IntAct) [PMID 31413325]; RAB11A (BioGRID) [PMID 34079125]; RALA (HPRD) [PMID 11406615]; RMDN1 (BioGRID) [PMID 35831314]; RPA2 (BioGRID) [PMID 35831314]; RPA3 (BioGRID) [PMID 35831314]; RPS20 (BioGRID) [PMID 35831314]; SCN2B (IntAct/BioGRID) [PMID 26186194, 28514442]; SHTN1 (IntAct/BioGRID) [PMID 32296183]; SMAD4 (BioGRID) [PMID 31932471]; TRIM25 (BioGRID) [PMID 29117863]; TRIM67 (BioGRID) [PMID 36215168]; UBA6 (BioGRID) [PMID 35831314]; VIRMA (BioGRID) [PMID 29507755].
EXOC6B is in a complex with EXOC1 (IntAct) [PMID 14681455, 22420621, 26240175]; EXOC2 (IntAct) [PMID 14681455, 22420621, 26240175]; EXOC3 (IntAct) [PMID 14681455, 22420621, 26240175]; EXOC4 (IntAct) [PMID 14681455, 22420621, 26240175]; EXOC5 (IntAct) [PMID 14681455, 22420621, 26240175]; EXOC7 (IntAct) [PMID 14681455, 22420621, 26240175]; EXOC8 (IntAct) [PMID 14681455, 22420621, 26240175].